CHEMBL251369
Homo sapiens, DSigDB

Evidence: ChEMBL activity

Targets (1):
- MITF (melanocyte inducing transcription factor): AC50 11933.0 nM
